# RCM-1

Organism: Homo sapiens
Source: Harmonizome dataset Klijn et al., Nat. Biotechnol., 2015 Cell Line Gene Expression Profiles
Set type: cell line
Association: gene-cell line associations by differential expression of gene across cell lines
Measurement: gene expression by RNA-seq

High expression (640):
THUMPD1, LYRM1, UTP14A, FTX, DCUN1D3, TAF1, RPL36A-HNRNPH2, HNRNPH2, CSTF2, ZDHHC9, ERI2, CHIC1, THOC2, CAB39L, CHMP4B, MAPKAPK5, ACSM3, CYB5B, NSDHL, TRMT2B, FAM199X, NKRF, LRCH1, XIAP, DNTTIP1,
STAG2, B4GALT5, BCL2L15, TSPAN6, RLIM, ABCB7, ACSS2, CLCN2, PABIR2, HSP90AA1, PCCA, BRCC3, FMR1, TMLHE, AK1, AIFM1, USP6NL, ZBTB33, INO80, EFNB1, RBM41, GGACT, FANCI, TMEM41A, TOMM34,
GTF2H3, CHM, DKC1, GFM1, TPD52L2, NCBP2, GSS, CEL, SUCLA2, ITPR3, RAB40B, HPRT1, LOC220729, MCTS1, HDAC8, LEKR1, NAA30, SERINC5, PDSS1, LINC00630, ATL2, YIPF6, FBXL6, NORAD, DIAPH2,
VIL1, SLC25A5, MIPEP, ENC1, SLC2A1-DT, NCOA6, ANO9, MGAT5, ABHD2, RPS4X, IGBP1, C15orf62, DNAH3, ENOX2, OGT, CDHR2, STEEP1, MYH7B, SDHAP2, TIMM8A, CKMT2, SLC9A8, BMP4, AFG2B, NFS1,
PGK1, ERCC6L, LOC81691, IDH3G, LIPH, VSIG10, WASHC3, APOOL, UBE2A, UQCC1, MIR570, ABCC6, MYO1E, ABCA15P, AKIRIN2, UBP1, CCDC51, UPF3B, LY75-CD302, PDK3, TSEN2, STT3B, CHMP2B, LSG1, FAM81A,
JPX, RFC5, SORD, NUP37, SURF6, MAP2K6, IVD, TAF1L, RAB7A, ACTR5, GLCE, CDK5RAP1, ARHGAP27, TRAF5, GPR35, LBR, ABCG5, PBDC1, CRYL1, NOX1, CTDSPL, CATSPER2, CLPX, NELFCD, GTF2IRD1,
FAM169A, BCL2L1, SPPL3, MTFMT, GCC2, OSBPL2, PPP1R2, NONO, CPNE1, ARR3, ACTL6A, LRPPRC, SP6, TFRC, SNX12, SLC25A5-AS1, UNG, ATP7B, DGAT1, SHROOM1, ACAP2, XPO4, MRGBP, MOSPD1, NUDT15,
OCLN, BCAP31, SLC2A1, EIF4G1, DMAC2L, BDH1, TMT1B, RTKN, WFS1, UBL4A, NOTUM, LAD1, HSD11B2, OXR1, CTAGE7P, PCMTD2, NKAP, OPA1, NAA10, LLGL2, DDX51, DDX27, COX7B, SPATA13, CSE1L,
MORC4, DLG3, TLDC2, RPP25, PBX4, ANKS6, GMPS, CALML4, AAMP, ENGASE, RNF149, FUT1, UPK2, SPATA2, EIF6, VTI1A, STAB2, MAP7D2, DDX55, SYS1-DBNDD2, SLCO4A1-AS1, CANT1, ARFGEF2, NSMF, GRHL3,
ZNF75D, SNORA69, RSPH1, WDR11, ACY1, TTI1, DDX60, UCKL1, SBNO1, CA13, HDHD3, TTC12, HCCS, DBNDD2, TGIF2-RAB5IF, MNMIP1, CETN2, CHDH, EIF2B5, RAB5IF, ZNF770, MLEC, SEC16B, FAN1, KIZ,
ABHD14A-ACY1, FAT1, AIFM3, HNF1A, CES2, PRDM4, SENP2, IRAK1, FMR1-AS1, IFT88, OASL, SIRT5, HIRA, MLF1, SLC7A8, PANK1, D2HGDH, EFNA3, SEMA4G, FGGY, GPSM2, KLHL31, SCML1, TMC5, GUCY2C,
TAFAZZIN, PPP1CC, RUVBL1, CNBD2, KCNQ1OT1, ADAT2, ARMCX5, TRIM66, MMAB, POLR2H, RPL39, DLST, SHF, ALG3, EEF1AKMT1, EEFSEC, MTG2, ACSL5, FAM47E, RPUSD2, RPL35A, HTATSF1, PGRMC1, SLC39A5, ADAP1,
ADNP, GNPDA1, MLXIPL, ANXA4, SCD, KLC4, ACAD9, EMD, EIF2A, KPNA4, CCNI2, TMEM62, PHETA1, ASB13, ZDHHC6, MPP1, EOLA2-DT, LOC100131262, NOLC1, TRIM26, SLC39A4, ARHGAP12, PRR5L, LTA4H, ALG13,
PGAM5, TGFBR2, NKAPP1, CACUL1, MCMBP, ATG16L1, CYP3A7, TCFL5, DENND4C, VBP1, AHCY, DNPEP, PEX26, MAGT1, PRDX3, LMTK1, RAB22A, IDH1, AGMAT, GET4, CEP43, SNORA60, HSPD1, RPRD1B, TXLNG,
MORF4L2-AS1, HSPH1, TICRR, SLCO4A1, IDH2, SLC7A7, PDZD8, BCLAF3, PTPN11, SUCLG2, SLC1A5, SERPINB1, EVPL, TMEM87B, PRSS8, SNUPN, TSC22D1, UBE2N, SPON2, KCTD14, MAPK13, RNF43, CTNNB1, IDI2-AS1, MISP,
CLIC1, PWP1, PAQR5, VIPR1, AXIN2, TMEM187, BICDL3P, PAN3, ACAA1, SPON1, TMEM45B, TARBP1, ABHD17C, ULK4, IL17RE, MMGT1, ZNRF3, ANGEL1, PTK6, SLC25A43, CDKN1C, AHSA1, BAMBI, WDR73, POC1B,
RAPGEFL1, DNAH1, CCNQ, TNFRSF1B, ZNF268, RFC3, MAPRE1, PDZD11, NET1, NFAT5, PEX7, KDM1B, ZNF280C, TSNARE1, COG3, RAN, TM9SF1, PYM1, TRPC4AP, TM9SF4, CD46, SNORA71C, NKD1, TMEM164, SLC26A6,
HMGCR, RSRC2, SCARNA15, PIWIL4, SPG11, LOC100507460, ZDHHC23, SLC3A1, CDK8, SLC35D2, TMEM63A, HACD3, PALD1, ZNF514, HAUS7, LARP4B, KCNQ1, MROH6, TST, LINC03040, FBXO41, COX19, VMA21, EOLA2, MTM1,
SNORA71E, ZSCAN29, DDR1, SYNGR2, CD9, GALK2, MVB12B, PLEK2, SLC38A5, SLC33A1, TCF20, CATSPER2P1, LPCAT4, SLC12A2, EHHADH, ZDHHC11B, CIDEC, EFNA2, EFNA4, BTBD1, GAD1, LOC100508782, AXIN1, PPCDC, YEATS2,
ERN2, RIDA, SATL1, SMAGP, ARPIN-AP3S2, PSMD10, MFN1, CERS6, PLXNB1, BRD2, INTS14, MUC20, NR2C1, UNC119B, ETV4, SLIT1, DDX18, SLC12A2-DT, TSSK4, SF3B6, BAIAP2L2, MLLT6, PALB2, SLC52A2, FLVCR2,
DSN1, DHX35, ADD3, LGALS4, MANBAL, RAD51, NBEAL1, ACVR2B-AS1, SIN3A, AFG3L1P, SPATA25, POC1B-GALNT4, VAPB, EHHADH-AS1, RBM39, ZSWIM1, KIF4A, SNORA56, GLYCTK, RAE1, MORF4L2, STEAP1, YWHAB, HOXB9, DUSP6,
TOMM6, CDKL1, FUT4, MPST, PCBD1, ATR, GALNT4, CDHR5, STK26, TPT1, USP30, USP8, EBP, PHF6, MRPS18B, DNAJC19, HERC5, SNORC, WRNIP1, GPALPP1, MRPS25, OGFR, EML4, FUT2, DDAH1,
LETMD1, B3GNT2, SETDB2, BORCS5, TREX2, VPS33A, TNS4, FBXL4, TRPM7, CARMIL1, PIGU, SH3BGRL2, PREB, MCM2, OCRL, HKDC1, GID8, AVEN, AP3S2, TOP1, EPCAM, SNHG11, UMPS, LRIG1, KRT18,
NOXA1, C8orf33, AACS, ACAT2, NFE2, ACAD10, SUDS3, NKD2, PRELID3B, NUDT2, LDLRAD1, SRSF6, KCNRG, ALDH2, U2SURP, SAPCD2, RPL10, IDI1, DENND1A, HERC2P9, PAK2, KRT8, LOC100506302, MTFR1, CFAP69,
BTNL9, NUFIP1, MSH5, C15orf40, OPLAH, ASIC1, MED12, NAA50, COMMD6, ABHD6, L3MBTL1, STX16, CAMKK2, INF2, TBC1D4, SQLE, ELMO3, EPB41L4B, DPH3P1, ABCF3, RPIA, EXOSC8, SPNS2, ACMSD, ZNF639,
NCBP2AS2, NPAS2, LDAF1, DHX36, PUS1, AAGAB, AKAP12, MCTS2, RAP2C, RBMX2, SLC23A3, ASS1, STAU1, PTCD3, PABIR3

Low expression (618):
ZNF780B, TRAPPC2B, BBS10, ZNF599, ZNF594, DHPS, SRP19, ZNF547, RBM10, DDA1, ECH1, APC, ZNF480, SLC25A34, ZFP69B, DMAP1, VCF1, ZNF175, CELA2B, LPCAT1, LENG1, ZNF845, ZNF614, ZNF773, ZNF544,
STX8, CHFR, ADAM11, GLT8D2, MYPOP, SLC27A5, ZNF226, ZNF543, ZNF805, FKRP, ZNF134, STOM, SLC25A18, WDR83, YTHDC2, MAN2B1, PCDHB10, ANKRD19P, INKA1, NFATC1, ALDH8A1, ZNF586, RNF24, NDUFS5, PKN1,
SDHAP3, LOC100289092, PARVB, PIN1, ELOF1, ZNF426, B4GALNT1, SSPN, DTX3, PTPRS, VPS53, PUDP, BTF3L4, ZNF813, RASL11B, ZNF227, CCDC30, KATNAL2, SYNE1, NR1H2, SCPEP1, RASSF2, SMG8, CSTF2T, VPS35L,
PANK4, ZNF264, SKA2, MRI1, NOMO2, PTGER4, LSM10, KIAA0513, AURKC, WDR83OS, DCP2, NEXN-AS1, CENPBD2P, CYTH2, A1BG, NAGK, DNAAF9, GPR137, SMARCA1, CATSPERG, ZNF675, LOC100128288, PSMD8, MED12L, ATG4D,
C1orf216, CILP2, CNIH3, ZNF605, RAD51C, CARD8, DUSP19, ZNF225, TSEN15, CAMTA1, ZNF461, NOMO3, NAT14, LOC90784, KPNA6, EIF2B3, BOLA3-DT, ADORA2A, ARHGAP24, SLC26A10P, REEP5, CNTLN, ERC1, ZNF444, CHST7,
VAMP2, MANEA, ADHFE1, MICOS10, HOMER2, PEX14, RPAP3, NRDC, ZNF776, RIT1, SLC35E1, TRIM62, CHN1, REPS2, U2AF1L4, SOAT1, ARSB, HCG11, NLGN2, ZNF761, PAF1, HDGFL3, ZNF428, EPHA4, DIP2C,
TFPT, PLIN4, FAM20A, ZNF75A, GARIN1A, PNKP, NINL, MOB3A, RAB38, NID2, MRTFA, ZBTB17, LIN37, FAM171A2, ZNF655, CORT, AKR1B1, ZNF880, THBS2, UBOX5-AS1, FIZ1, UROD, EPS15L1, SCN1B, ERVK3-1,
FUZ, SNAPC2, ARNT, SEC24D, RNF5P1, BABAM1, PRKX, ZNF230, SUPT5H, PNPLA6, TMEM91, ZNF137P, ZNF419, ANKRD65, CORIN, KIAA0319, MCOLN1, RASD2, ZNF814, RNF5, B9D2, ARSK, NLRP9, COL4A3, C12orf57,
TMEM220, TBCB, NSFL1C, NIPSNAP3B, ZNF512, NDUFA11, XRCC1, ITGA2B, TMEM165, GREB1, ZNF362, ZNF525, PRPF31, MED8, MAP3K7CL, HSD11B1L, SSBP2, ZNF45, SRRM5, C19orf12, UBE2M, TAS2R14, APMAP, CDS2, TMEM121,
KLHDC8B, ZNF304, MED29, ZMPSTE24, RHCE, ANKLE1, PPP1R21, CTSF, RTCA-AS1, DMAC2, HAUS8, BGLAP, C19orf47, IRGQ, WIPF1, MIER2, UTRN, SNIP1, DLGAP3, ZNF222, WDR91, LRGUK, ZNF333, GXYLT2, STRN4,
MCRIP1, SMAD5-AS1, COL4A4, WDR62, NUP62, PAFAH1B1, RAB11B-AS1, PRPH, PRKCSH, TRAPPC3, SKIL, ATRN, MARK4, PSENEN, LIMD2, ZNF576, MEIS3, UBE2MP1, LOC100506844, KRABD2, TUBA8, ALKBH6, GP6, MYDGF, FAM13A-AS1,
CLPTM1, BCL2A1, RFLNB, CACNA1A, RASSF8, KDM4B, NDUFA13, VPS16, ZNF561, ADAMTS7, LINC00641, COL9A2, MATK, NRGN, TMEFF1, EVL, CMTM3, VKORC1, RAB28, CCDC181, FOXP1, DEPP1, TMEM50A, FKBP1B, ZNF530,
VEZF1, ZNF726, SLX1A, FABP3, ARHGEF18, ZNF496, ANKRD44, FIBP, SUGCT, ZNF567, MAP4K2, TBXAS1, NOSIP, TMEM230, KRT10, RAB12, LOC100507554, CRLF1, ST3GAL5, PROSER3, TXNDC12, LOC100507564, NSMCE2, LAG3, ZNF70,
DIRAS1, GNAO1, SPARCL1, FAABTP, ATP10D, MAD2L2, ZNF529, ADGRA2, SPATA31H1, WASH7P, ARL3, UBE2J2, ZNF684, RETREG1, TRA2A, ZNF812P, THAP7-AS1, ZNF713, MEIS2, AKAP17A, NAA38, USP6, CITED2, BPGM, TXNDC15,
ASPHD2, SYDE1, ZNF260, PTRHD1, CNPY4, PACC1, CCDC28B, CSGALNACT2, HIC1, ZNF112, ASAP1, PTOV1, CIMIP2B, IPO13, MAST1, EID2, CDK14, LOC100132272, DHDDS, AAK1, RNF11, DUBR, GSDME, APOL4, PET100,
NRN1L, SPC24, RBM8A, MEGF8, PLEKHO1, DACT3, SNRPN, ZNF266, RTL8C, SUGP1, ZNF791, TACR2, CD160, MTNAP1, DDR2, CIC, NPAS1, CDKN2D, SRGAP3, MARCHF3, NSG1, CHIC2, ZNF610, DPM3, SCP2,
VPS45, LSM1, PCOLCE, EVI5L, CAVIN4, ZNF136, PARK7, SCARF1, MPPE1, FER1L5, C1R, OPN1SW, PRKACB, XRRA1, PLEKHM2, STK17A, PSMC3, ZSCAN22, AKIRIN1, ODAD3, AKAP8L, ZNF580, PRR11, SIX4, LOXL2,
CABP7, TRIM37, PMF1, HHAT, ZBED11, SCG2, ZSCAN21, KPTN, BAD, HIVEP2, PDE6D, PTCH2, CCDC106, ZYG11B, IL4I1, UBL5, RABAC1, CEP89, EMC1, POMGNT1, NDUFAF5, GADD45GIP1, IFT46, C5orf15, RFXANK,
RANBP3, P3H3, TPST1, PMF1-BGLAP, CNOT3, FAAHP1, ZNF671, CHST15, FAM13A, NPR3, ERI3, ZACN, CCDC88A, TIMM50, BORCS8-MEF2B, HCLS1, MIA3, CACNA1G, ST3GAL3, NACAD, ZMAT5, UBOX5, LOC100287329, EPS15, TFAP2E,
APBA3, EBF4, GPR176, ZNF561-AS1, TSPAN4, SAMD11, CBS, ZNF701, KXD1, CHMP6, PRICKLE1, CPSF4L, AP2A1, LOC100505942, IDH1-AS1, WRAP53, GZF1, NR3C1, ATP6V0B, FKBP14, SLC39A3, BACE1-AS, LINC01963, UBA6-DT, FAM168A,
FAM89B, CAMTA2, TIGD7, SHMT1, TCAF2, ZNF714, TYK2, MAN2B2, CRNKL1, MLLT11, ATF5, ZNF618, ZNF436, BORCS8, ADORA2A-AS1, SDF4, LDLRAD4, MED31, RNF145, ARL10, SLC26A11, GSK3A, MED27, UBXN6, MRPL34,
PRRT1, CHD3, P3H1, C1QL4, THAP8, WWC3, TLCD3B, PHPT1, TXLNA, DPF1, ARMH4, ZNF433, CNIH2, ACP2, ARHGEF6, ZNF747, SGSM3, TRIR, DHRSX, NFYC, RBM14-RBM4, EIF4E2, ARHGEF25, SHBG, CMYA5,
SLC25A6, TAF13, GYG2, DNALI1, YWHAEP1, PPP5C, XKR9, ABHD8, SARNP, SMIM7, MC1R, NDUFA3, TMED1, FXR2, ZNF383, BCL2, MROH7-TTC4, POFUT4, ANKRD50, TTC4, KCMF1, SCMH1, UQCR10, ASAP3, GNB4,
DDHD2, USB1, CCDC159, KLC3, PPP1R12C, NR4A3, KIAA2013, LOC100130331, TM2D2, MAP7D1, LIMCH1, BNIP3, LOC401010, SGCB, MT2A, TMEM225B, LSM14A, CIDECP1, ZNF233, B4GALNT4, POLI, GAMT, FBXO42, VPS41, GPRC5B,
FRY, SUFU, LOC401127, FLVCR1-DT, KLF12, EFNB3, GRAMD1A, ISOC2, CFAP58, TMEM45A, MAP3K3, SMIM12, ZNF548, SLC4A1, MED26, PIP5K1C, SCAMP3, MYO9B
